Organism: Canis lupus familiaris
Source: Gene Ontology annotations
Aspect: biological process
Evidence codes: IBA biological aspect of ancestor; IEA electronic annotation

Genes annotated directly (4):
- NDRG1 (N-myc downstream regulated 1): involved in, IEA
- PALS1 (protein associated with LIN7 1, MAGUK p55 family member): involved in, IEA
- PLEC (plectin): involved in, IEA
- PRX (periaxin): involved in, IBA; IEA

GO term: peripheral nervous system myelin maintenance
The process in which the structure and material content of mature peripheral nervous system myelin is kept in a functional state.
Identifier: GO:0032287
Synonyms: myelin maintenance in peripheral nervous system; peripheral nervous system myelin sheath maintenance
Parent terms: is a myelin maintenance; part of myelination in peripheral nervous system
